Organism: Homo sapiens
Source: ChEA3 tissue library, brain
Content: genes co-expressed with the factor in samples of this tissue

Co-expressed genes (300):
RP11-403D15.1, PDPR, ZNF84, WASHC4, PRAMEF17, KRT18P41, RPS26P21, VN1R78P, GTF2IP9, RP13-395E19.4, RP11-627K11.3, SMAGP, RP11-637O19.3, ZC3H12C, CEP162, RP11-579O24.1, CAPN7, L3HYPDH, KRT18P31, RP11-261B23.2, PTAR1, AP1AR, DIRC3, NFYA, DHX29,
ARL8B, ZNF30, RAB11FIP2, HNRNPH1, APC, TBC1D25, EFCAB13, PUM1, TRIM21, UBE2Q2P16, CYP20A1, SEPTIN14P12, ACSM6, MS4A5, DNAJC27, RARS2, MAPKAPK3, PYROXD2, BICC1, GNS, RP11-1134I14.4, AIRE, MCOLN1, AC079753.4, BMS1P1,
SAXO6, ZFP69B, CLRN1, RP11-462B18.1, BPI, C4orf17, GPR4, PTBP2, MRLN, DET1, ZNF37A, MARCHF6, RP11-71C5.2, ZNF544, RRAGD, ERVW-1, AADACL3, IMMP2L, CHP2, IREB2, TRNAU1AP, PSIP1, ELL2, MCOLN3, BEST2,
PRR4, GS1-124K5.2, SLC22A25, CRIPT, CPN2, TRPM7, CLK2, BCLAF3, EIF3FP3, GCSAML, HMGN1P8, MUC4, PSMD10P2, RP11-749H20.3, FRMD5, RP3-393P12.1, HEY1, AASS, FSD1L, SLC17A4, SYNE2, ZNF410, ADH4, DBT, AR,
IGFL2, KRT17P5, ILDR1, ADAMTS6, BFAR, WDR97, C17orf58, VCAN, DMRTA2, ETNK1, RP11-19G24.2, CTC-359D24.3, USP43, AL365202.1, SNTN, CLCN3P1, SRSF3, CD55, ADAMTS20, REST, ABO, AP002962.1, DDX47, TEX35, IGHVII-28-2,
NEUROG2, TIAL1, DCLRE1C, NARS1, POGZ, TLCD3A, CARMIL1, LCA5, ADRB3, TUBBP6, TRAPPC3L, EXOC3L4, LYRM7, CHD9, DOCK11, TDRD12, CMTR2, STPG4, CTTNBP2NL, RPS11P5, SLC24A5, DNAH14, RP11-490K7.4, ETF1P2, GVQW1,
CDIN1, ABCA17P, ABI2, ZNF573, GTF2IP11, TPTE2P2, BMPR1B, SLC30A7, ADAMTS9, CDC50B, MOB1A, RP11-872D17.8, RP11-402K9.1, RP11-38C17.1, UBE2V2, RBL1, C9orf72, ACSM2A, RP11-226E21.4, GNL3, STOX1, HBS1L, RPL7P33, GPALPP1, GNPNAT1,
SNX29P2, PPP6R3, VWA7, BPGM, RP11-347J14.4, GGT1, ACSM2B, SLC14A2, SLC35F1, SIKE1, HIGD1AP18, UGT1A1, IL21R, SPPL3, CTD-2311M21.2, RSPH10B, CASP2, AL365181.1, CLNK, RAP1GDS1, MEIOC, PDE6A, C10orf71, CA5B, TPTEP1,
CATSPER2P1, ZNF501, DACT1, NOS3, UVSSA, SEL1L3, PTPN7, GCKR, IARS2P1, ANTXR1, MIDEAS, CH17-184J24.1, GOLGA6L1, CYSLTR2, RP11-492D6.3, OR4F13P, MTHFD1, LRRC25, ZBP1, KCNAB3, CBR4, FAM180B, RSPH10B2, RP11-401E5.2, KRT17P7,
LCK, CCDC121, CARD6, OLA1P3, HTR1D, SLC23A3, SMAD9, TBC1D8, H3P41, CTC-412M14.5, IQANK1, RSPH14, PRORY, GOLGA2P11, PABPC1P11, SMIM30, AC022182.2, LSMEM1, AGBL4, SLC34A2, AOAH, SNX20, GSG1, C3orf49, DUOX2,
CASP14, CFAP107, C4orf36, CACHD1, LECT2, TBC1D32, RBM39, NBPF10, TMPRSS11B, DELEC1, RP11-834C11.7, LPAL2, MDH1B, MYO1F, ALG11, C1orf210, ITK, GTF2IP7, SULT1C4, UGT2B28, CHEK1, FOXP1, NSUN7, RP11-142L4.2, CIROZ,
JKAMP, WDR72, AC006978.6, AGO3, ZNF660, PLEKHG7, MAS1, AL049794.1, RP11-147I3.1, FASTKD1, SERPINA10, PGBD2, CCDC38, MLANA, WDR19, TRIM35, HVCN1, XXBAC-BCX105G6.12, MYSM1, C4BPB, USP15, PINLYP, MTND5P20, CDON, TMPRSS4

Transcription factor: ZNF136 (zinc finger protein 136)
